iModulon: 31 iModulon
Species: Methylotuvimicrobium buryatense 5GB1
Database: iModulonDB, dataset modulome
Category: Uncharacterized
Method: independent component analysis of an RNA expression compendium
Expression variance explained: 6.20%

Member genes:
- EQU24_RS01450: DUF4338 domain-containing protein [Replication, recombination and repair]
- EQU24_RS03465: ISAs1 family transposase [Replication, recombination and repair]
- EQU24_RS03770
- EQU24_RS03790
- EQU24_RS03795
- ltrA (EQU24_RS04130): group II intron reverse transcriptase/maturase [Replication, recombination and repair]
- EQU24_RS04160
- EQU24_RS05635
- EQU24_RS06860: IS110 family transposase [Replication, recombination and repair]
- EQU24_RS07485: IS66 family transposase [Replication, recombination and repair]
- EQU24_RS08850: type II toxin-antitoxin system HicA family toxin [Cell motility]
- EQU24_RS09830
- EQU24_RS11115: transposase [Replication, recombination and repair]
- EQU24_RS11380: IS66 family transposase [Replication, recombination and repair]
- EQU24_RS12805: IS4 family transposase [Replication, recombination and repair]
- EQU24_RS12820: type II toxin-antitoxin system HicA family toxin [Cell motility]
- EQU24_RS15090
- EQU24_RS15095
- EQU24_RS16985: IS110 family transposase [Replication, recombination and repair]
- EQU24_RS17700: IS66 family transposase [Replication, recombination and repair]
- EQU24_RS17885: IS110 family transposase [Replication, recombination and repair]
- EQU24_RS18550
- EQU24_RS18555
- EQU24_RS19045: IS3 family transposase [Replication, recombination and repair]
- EQU24_RS20615: DUF4338 domain-containing protein [Replication, recombination and repair]
